Organism: Homo sapiens
Source: ChEA3, GTEx co-expression library
Content: the 300 genes whose expression follows the factor's most closely across GTEx samples

Co-expressed genes (300):
CITED1, POMC, AP3D1, HFM1, YIPF2, TP53BP1, SUPT5H, EMC10, CHPF, PILRB, STK36, NNAT, PHF21B, TMEM61, TBX19, NRG3-AS1, STK33, ARFGAP1, CCDC24, PRL, ZP1, HDAC6, LINC01977, CCDC74B, MILIP,
FAM227A, CCDC181, BAIAP3, DZIP3, LHX3, B9D1, SIX6, IGSF1, MIR7-3HG, CLBA1, REC8, POMT2, RFX1, BRD8, ZSWIM8, IFT172, FAM163A, SYMPK, C14orf39, CHST8, BPIFB3, TSNAXIP1, CDKN2A, CFAP95, SMPD4,
PHF1, EP400P1, PACRG, CBX8, FAM53A, CFAP91, GNB3, GOLGA3, INSM1, MDH1B, LIN28B, LRRC56, ARF1, ATG13, DNAH14, ATXN2L, TSC2, CCDC74A, SPPL2B, LMX1A, COL22A1, VWA5B1, LRRC37A3, POU1F1, GAL,
NPHP4, IFT88, MED15P9, GHSR, NPTX2, DNAI1, CENPS, CCDC154, ZFR2, ZBTB9, SLC4A8, SWI5, AP4M1, MOK, GPR50-AS1, FBRS, PHC1, ABHD16A, C21orf58, PRRC2A, ZNF10, STK11IP, ZNF19, LINC01776, OR10G3,
MTRFR, RAD17, CFAP251, ASIC4, PPP6R2, ARHGEF11, ASCL1, SLC39A3, ARHGAP36, LZTFL1, TDRD9, IQCH, CEP43, NAALAD2, GLT8D1, EZHIP, MC1R, SF3B2, DHX30, MYO15A, WDR90, DNALI1, AVPR1B, LINC01201, TRRAP,
FBF1, NEUROD4, MBD1, ARMC12, GGA1, KDM1A, TDRD5, NPAP1, TCTN1, CFAP119, DPCD, GH1, FBXO15, PRR23A, ZFHX2, PCSK1N, QSOX2, ZNF473, NAA40, OSCP1, PASD1, GPR135, CSTF3, FFAR4, AK9,
SPINT2, CCDC188, MAGEC1, OTOG, RING1, CTCFL, ODAD3, RBMXL3, MAGED1, PAXBP1-AS1, MAGEC2, ISYNA1, ANKRD42, ACTL8, PPP1R16A, MSI1, DMRT1, DCAF4L1, CFAP298, DMRTC2, FOXO6, DPPA4, CPSF1, MAGEA4, SRRT,
ESX1, MELTF-AS1, DCAF4L2, TSPYL6, MFSD6L, DYRK4, MROH7, IQCC, DNAL4, ZSCAN1, TTC21A, PRAME, CDRT4, LMLN, MAGEB2, MORC1, AAAS, RPGRIP1L, EIF4G3, GNAS, IFT122, TTC12, SMC1B, SAMD15, WNK3,
TSPYL5, IFT27, MEIOSIN, CMTR1, INTS1, SSX3, ANHX, PIWIL2, RIMBP2, TOPAZ1, PDXDC1, MAJIN, SYCP3, CFAP99, MEIOB, CLEC16A, FMR1NB, SUGP2, CCDC157, SAP130, TRIM66, TAF7L, RNF17, NKX1-1, STAG3L5P,
SPO11, ASZ1, MAGEB6, SEPTIN14, DAZL, MAGEA3, RGPD1, UBE2Q1, DPEP3, MOV10L1, TFDP3, TESMIN, GDF9, STAG3, DMRTB1, CCDC172, CETN3, PRDM9, TEX101, SPATA33, SPATA6L, LMBR1L, BAG6, NR6A1, ODAD2,
CPEB1, MAGEA1, CEP164, GLB1L, KSR2, ZCWPW1, MAGEB1, TDRG1, ELOF1, WDR97, FAAP20, TUBB4B, FBXW5, TMEM63C, ZNF541, HYOU1, BUD23, RBM46, SPAG6, TEX19, STK31, SCG5, TERB1, PAGE1, SYCP1,
PROP1, LINC00654, NELFE, TRIM60, TSGA10, ZC3H14, FAM230I, TSPY2, PCSK4, TEX14, REEP6, MBD6, ZNF607, SNAPC4, GPR137, FKBP6, LUZP4, GDPD4, NUP188, TDRD1, CIBAR1, DNAI7, LINC01586, MARCHF11, ELP5

Transcription factor: DBX1 (developing brain homeobox 1)
